Upper layer 4 cell, Primary visual cortex
Mus musculus, CellMarker 2.0

Papers: Vision-dependent specification of cell types and function in the developing cortex. Cell 2022 (PMID 35063073)
Tissue: Primary visual cortex
Condition: normal

Marker genes (1):
- Cux2 (cut-like homeobox 2): experiment (PMID 35063073)
